Organism: Drosophila melanogaster
Source: Alliance of Genome Resources curated wild-type expression

Genes expressed here (1):
- Ir56d (Ionotropic receptor 56d): (adult stage, in situ reporter) PMID:25123314

Structure: mesothoracic metatarsus
First tarsal segment of the mesothoracic leg. Proximally, it articulates with the tibia and distally with the second tarsal segment. Its surface is covered with eight longitudinal rows of bristles, with ventral rows 1 and 8 having thicker and shorter bristles. In contrast to the pro- and metathoracic metatarsi.
Identifier: FBbt:00004692
Synonyms: mesothoracic basitarsus; mesothoracic tarsal segment 1; T2 tarsal segment 1; T2 Ts1
Parent terms: is a metatarsus; is a mesothoracic tarsal segment
